Organism: Homo sapiens
Source: Harmonizome dataset GO Biological Process Annotations 2025
Set type: biological process
Association: gene-biological process associations from curated gene annotations
Measurement: association by literature curation

Genes (31):
A4GALT, B3GALNT1, B3GALT4, B3GNT5, B4GALNT1, B4GALT4, B4GALT6, CERK, FUT1, FUT2, FUT4, FUT6, FUT9, GAL3ST1, LARGE1, ST3GAL2, ST3GAL3, ST3GAL5, ST6GALNAC3, ST6GALNAC4, ST6GALNAC5, ST6GALNAC6, ST8SIA1, ST8SIA2, ST8SIA3,
ST8SIA4, ST8SIA5, ST8SIA6, TM9SF2, UGCG, UGT8

Gene list: glycosphingolipid biosynthetic process
The chemical reactions and pathways resulting in the formation of glycosphingolipid, a compound with residues of sphingoid and at least one monosaccharide. (Gene Ontology, GO_0006688)
Link: http://amigo.geneontology.org/amigo/term/GO:0006688
